Organism: Canis lupus familiaris
Source: Gene Ontology annotations
Aspect: biological process
Evidence codes: IBA biological aspect of ancestor; IEA electronic annotation

Genes annotated directly (2):
- ITGB1BP1 (integrin subunit beta 1 binding protein 1): involved in, IBA; IEA
- TACSTD2 (tumor associated calcium signal transducer 2): involved in, IBA

Genes annotated directly: involved in, IEA (7):
- AP1AR (adaptor related protein complex 1 associated regulatory protein)
- CORO1C (coronin 1C)
- DMTN (dematin actin binding protein)
- FBLN1 (fibulin 1)
- GBP1 (guanylate binding protein 1)
- RCC2 (regulator of chromosome condensation 2)
- SPRY4 (sprouty RTK signaling antagonist 4)

GO term: negative regulation of substrate adhesion-dependent cell spreading
Any process that stops, prevents or reduces the frequency, rate or extent of substrate adhesion-dependent cell spreading.
Identifier: GO:1900025
Synonyms: down regulation of cell spreading during cell substrate adhesion; down regulation of substrate adhesion dependent cell spreading; negative regulation of cell spreading during cell substrate adhesion; negative regulation of substrate adhesion dependent cell spreading
Parent terms: is a negative regulation of cell-substrate adhesion; is a regulation of substrate adhesion-dependent cell spreading
Regulates: negatively regulates substrate adhesion-dependent cell spreading
